# hsa00511 Other glycan degradation

Organism: Homo sapiens
Source: miEAA, miRWalk Pathways mature

microRNAs (12):
hsa-miR-335-5p, hsa-miR-191-5p, hsa-miR-26b-5p, hsa-miR-744-5p, hsa-miR-30a-5p, hsa-miR-124-3p, hsa-miR-155-5p, hsa-miR-1229-3p, hsa-miR-150-5p, hsa-let-7b-5p, hsa-miR-615-3p, hsa-let-7a-5p
